Double uterus-hemivagina-renal agenesis
Homo sapiens, Enrichr library Rare Diseases GeneRIF Gene Lists

Set type: genes associated with a disease
Resource: https://www.ncbi.nlm.nih.gov/gene/about-generif

Genes (280):
MIRLET7A1, CEP250, HIF1A, TPH1, TOP2A, NHEJ1, LIN28A, NEK1, IRF6, SLCO2A1, SELE, ERBB2, WNT1, DYNC2H1, IRF2, CD3D, PCARE, IFIH1, DRD2, MSH2, SALL4, RNF168, CRP, PPARD, FUS,
RAD51, PGAP3, EGFR, CYP2D6, SLC25A13, HRAS, SRCAP, UTS2R, CNR1, SLC6A4, FLT4, FOXC2, FCGR3A, NF1, GRHL3, RAG2, ESCO2, COL4A4, CKS1B, SALL1, CD3G, GFRA1, SKP1, ICAM1, APOE,
ABR, UBE2B, HLA-DRB1, IDH2, TNFRSF11A, DCLK1, CGA, DCX, RYR1, NR3C2, ERCC6, RET, SMCHD1, RECQL4, SPINK1, DLX6, AQP1, IDH1, PIK3CA, GSTT1, SAXO6, KMT2D, SOX3, CHEK1, GJB1,
ACE, IGF1, AVP, AURKB, F2, NUTM2B, BRCA2, MLH1, NFKB1, ZC3H7B, TNNT2, POMT1, TNFRSF11B, CEBPA, YWHAE, PNKP, F7, VCAM1, CCNB3, DNMT3B, ITGA7, MRE11, PDGFD, IRS1, XPA,
TNF, ESR1, GPC3, CTNNB1, NOS2, NYX, SPEG, KMT2A, CRYBA2, DLX4, SMAD4, EWSR1, TP53BP1, CUL1, DCLRE1B, WT1, BRAF, SNCA, GATA3, FOXN2, TDP2, CCKAR, ETV6, HOXA11, GATA4,
CD40LG, ACTG2, XRCC4, AKT1, AGPAT2, COCH, MAPT, EEPD1, PRSS3, RARA, CGB5, ATP1B2, MAML3, NPM1, IL17A, FLT3, APP, PALB2, KRAS, GFAP, XRCC3, MYH7, WRN, GSK3B, ABCD1,
IGL, FGFR1, SRD5A2, NTRK1, APEX1, TERF1, FGFR2, NPHP4, ERI2, MTOR, CD40, DCLRE1C, ATF1, PRUNE2, BCOR, NCOA1, NTRK3, PAX6, HBA1, MIR29B1, CTSD, MOSPD1, RPL35A, XRCC6, BLM,
MTHFR, MYCN, HLA-DQA1, BCL2, DUX4L1, GYS1, LIG4, CDK1, POU3F4, PTEN, CHCHD10, ATR, ERCC5, PAX3, NBN, MTM1, SELP, AURKA, DNMT3A, TACR1, PLCG1, TERT, HOXD11, CFH, DLX5,
PARG, ITGA6, FLNA, HAND1, SOD1, TARDBP, H2AX, RAD52, CDKN2B, PSEN1, BCL6, FCGR2A, TP53, MIR10A, MCL1, MDM2, GSTM1, PRKDC, USP19, GJA5, DICER1, RAD51C, G6PC3, ALK, TFAP2A,
ROS1, F8, CREB1, COL4A3, MATR3, KCNJ10, BTD, TGM2, HSPB1, MYC, NR2F2, BEST1, SBDS, RIPK1, MIR200B, AQP4, HLA-DQB1, HOXD13, LRRK2, BRINP3, AGT, TNFSF11, HFE, ROR2, BMP4,
VLDLR, ABL1, PRDM5, DNMT1, ATM, F5, CCND1, IGFBP1, HBB, SMARCAL1, PAFAH1B1, SLC26A4, XRCC5, REN, ADIPOQ, CIC, PRSS1, FGFR3, MTO1, HOXA1, SLC45A2, CFTR, PLAU, FCGR3B, RUNX1,
KDR, BRCA1, FANCD2, MDM4, KEAP1
